microRNA: hsa-miR-30a
Species: Homo sapiens
Database: miRecords validated targets

Validated targets (5):
- AK1 (adenylate kinase 1): PMID 19185580
- BDNF (brain derived neurotrophic factor): PMID 18632683
- BECN2 (beclin 2): PMID 19535919
- KRT7 (keratin 7): PMID 19378336
- TNRC6A (trinucleotide repeat containing adaptor 6A): PMID 19185580; PMID 19767416
